regulation of protein catabolic process
Homo sapiens, miEAA, miRPathDB GO Biological process mature

microRNAs (34):
hsa-miR-15b-5p, hsa-miR-27b-3p, hsa-miR-16-5p, hsa-miR-153-3p, hsa-miR-24-3p, hsa-miR-100-5p, hsa-miR-331-3p, hsa-miR-125b-5p, hsa-miR-182-5p, hsa-miR-8089, hsa-miR-200a-3p, hsa-miR-222-3p, hsa-miR-125a-5p, hsa-miR-199a-5p, hsa-miR-155-5p, hsa-miR-4667-5p, hsa-miR-1180-3p, hsa-miR-615-3p, hsa-miR-203a-3p, hsa-miR-4700-5p, hsa-miR-200c-3p, hsa-miR-484, hsa-miR-224-5p, hsa-miR-155-3p, hsa-miR-27a-3p,
hsa-miR-34c-5p, hsa-miR-34a-5p, hsa-miR-221-3p, hsa-miR-21-5p, hsa-miR-138-5p, hsa-miR-126-3p, hsa-miR-183-5p, hsa-let-7b-5p, hsa-miR-92a-3p
